Organism: Homo sapiens
Source: ChEA3, ARCHS4 co-expression library
Content: the 300 genes whose expression follows the factor's most closely across public RNA-seq samples

Co-expressed genes (300):
CCNO, MBL3P, POMT2, RARRES2P10, OR10P1, VN1R65P, FGF7P1, ELOCP26, CENPF, GRM8, ZNF689, BPHL, PIMREG, TEKT2, ALMS1P1, TOP2A, CCDC34, OR52E4, FHP1, EVPLL, EOMES, ANKRD20A2P, EIF4BP1, SOX14, MAP1B,
HNRNPKP3, CKAP2L, NDC80, ASPM, OR2W6P, SGO1, CCDC74A, HIGD1AP15, MS4A13, FAM43B, CCDC150, NUSAP1, NUF2, MTCO2P32, BIRC5, KNSTRN, LHX2, CENPE, CKAP2, CCNB2, EP400, CNIH2, TEP1, PRC1, PBK,
DISP3, KRT18P6, NCAPG, PCNPP2, TBC1D3P4, KRTAP5-10, AIFM1P1, TXNRD3, CBX5, GTSE1, HMGB1P22, KIF15, MELK, INSM1, KAT6B, MPST, CDC20B, INSM2, KPNA2, TMEM200C, KIF4A, IGSF9, HES5, LRP4, PLK1,
CKB, FEZF2, TBC1D3P3, FANK1, CDK1, TPX2, GTF2F2P2, ZNF48, CDK20, GAS2L3, CFAP77, CCNB1, HMGB2, MAP6, KIF2C, DMRTA2, PBRM1, RNFT2, TROAP, KIF11, CENPW, POU3F3, SGO2, MPPED2, HJURP,
SOX1, ARL6IP1, ANKRD20A1, CHD7, ROPN1L, FOXG1, CENPV, ELFN1, CFAP126, RNASEH2A, EFS, CFAP144, SPAG5, SOX2, SHISA8, UBE2C, DTX3, RPL13, MYEF2, GFY, AURKB, NDUFB1P1, PHF21B, TRIM59, KIF14,
CDCA2, RPS15AP38, KIF23, RPS27P1, NEK2, CKAP5, AHCYP2, CDC20, LCE4A, CCDC181, RORB, H3P6, RSPH9, PSRC1, CEP152, E2F7, SMC3, DYNLT2B, CCNA2, PSIP1, CTXN1, HMGA1P5, OR14A2, SUDS3P1, RPL17P17,
DAZ2, TMEM121B, KIF18A, CDCA8, KIF24, KIF20A, ZNF618, ARHGAP11B, GPC2, PIF1, CCDC14, CDCA3, RBMXL3, CHRNA7, BEND7, BARHL2, NHLH1, NEU2, TPRX1P1, DDAH2, SHD, SYNE2, ZNF732, DPYSL4, VSX2,
CRB2, KIAA1549, GDF11, SMC4, SEMA5B, ISLR2, TENM4, EMX1, SLC4A8, KRTAP21-3, GLI3, RTKN2, UBE2T, LRRIQ1, RPL39P33, TUBA1B, LIX1, DLGAP5, ZNF704, CNTLN, IQGAP3, FRG1FP, SPATA33, HMGB1P5, CEP41,
SMARCA4, CDH24, TUBA1A, BUB1, CDC25C, ANKRD20A3P, CTBP2P5, TSNAXIP1, TEKT1, ESPL1, SANBR, DDX18P5, HMGN2, ASIC4, CDC25A, CBX2, IQCK, ANKRD26, LRRC10B, RCOR2, PLK4, MAB21L3, CNTFR, DNAAF3, NKAIN1,
MYH10, CIP2A, PRR20C, BRCA1, RACGAP1, BTBD17, CSRP2, CDKN3, FAM111B, CPAP, MNS1, CYP4F25P, COX5BP6, G2E3, OSBPL9P4, AADAT, MEX3A, ELAVL4, RHNO1, HNRNPA1P5, RPS15AP36, TTK, MCM10, CALHM4, HES6,
CCDC18, SERTAD4, DPYSL5, KIFC1, CCHCR1, GOLGA2P7, MARCHF7, NXN, NINL, CEP78, DEPDC1B, CBFA2T2, KIF22, SPA17, GDPD3, MMS22L, SEC14L4, CHRNA3, HMGN2P24, PRR20A, PRR20B, PRR20D, PRR20E, PLEKHG4B, CKS2,
NCAPH, CROCCP1, TSPAN11, CDH23, CFAP210, CCDC77, TUBB4B, SSBP3, RPS27P25, CDH20, BUB1B, GPR101, RUMY2, AGPAT4, PRR36, ILDR2, CCNF, H2AZ2, RHBDL3, STX8P1, MIB1, DDX39AP1, NEUROD1, LHX5, DCAF7

Transcription factor: FOXN4 (forkhead box N4)
